Organism: Bos taurus
Source: Gene Ontology annotations
Aspect: biological process
Evidence codes: IBA biological aspect of ancestor; IEA electronic annotation; ISS sequence or structural similarity

Genes annotated directly (2):
- DPYD (dihydropyrimidine dehydrogenase): involved in, IBA; IEA; ISS
- ALDH6A1 (aldehyde dehydrogenase 6 family member A1): involved in, IEA; IBA

GO term: thymine catabolic process
The chemical reactions and pathways resulting in the breakdown of thymine, 5-methyluracil, one of the two major pyrimidine bases present (as thymidine) in DNA but not found in RNA other than (as ribothymidine) in transfer RNA, where it is a minor base.
Identifier: GO:0006210
Synonyms: thymine breakdown; thymine catabolism; thymine degradation
Parent terms: is a pyrimidine nucleobase catabolic process; is a thymine metabolic process
